Organism: Mus musculus
Source: Enrichr library ESCAPE (part 2 of 3)
Set type: gene sets from embryonic stem cell studies: binding targets, perturbation responses, interactions and screen hits
Resource: http://www.maayanlab.net/ESCAPE/

Up-regulated or higher, continued:
Elf3, Clcn4, C230012O17Rik, Sos2, Vamp2, Myo18b, Cpeb3, Ccdc167, Nfatc1, Gmnn, Inafm2, Fkbp2, Dnaja4, Cidec, Ska2, Rapgefl1, Dlx6os1, Lrig2, Slc25a24, Bambi, Scpro2, Nmnat3, Prdm6, Osbpl5, Ackr2,
4930439D14Rik, Wnt5b, Dnhd1, Tmprss4, Ptprs, Cfap206, Prkar1a, Btg1c, Rbp4, Lrrc8e, Grin3a, E130201H02Rik, Nr2f2, Hsd17b6, Selenot, Slc6a14, P2rx4, Cacna2d3, Tmprss11b, Grk3, Zfp36l3, AA619741, Fnip1, Ltbr, Lrrn4cl,
Gbe1, Rbpms, Nfil3, Acaa2, 5031425E22Rik, Runx2, Ctsk, Emx2, Fndc3b, Nxpe4, Gna11, Uap1l1, Sh3bp5, Paqr9, Gnrh1, Treml4, Hspa12a, Gucd1, Krt9, Limk2, Lrch3, Wtap, Treml2, Sptan1, Pxylp1,
Gata4, Rin1, Arhgap31, Rtl5, Leng1, Bach2, Sgms2, Ccdc82, Hs3st1, Hbp1, Ush1c, Smoc1, Pacsin3, Nnt, Rab9b, Cmpk2, Lrrn3, Map3k3, Zfp60, Kirrel1, Lta, Slc7a9, Peli1, Tm7sf2, Zmynd10,
Arid1b, Abcb11, Bcl2l2, Oas1f, Mapre2, Hand1, Wnt5a, Gmip, Slc45a2, Cdhr5, Neurl1b, Sms, Smim41, Rufy2, 4921511C10Rik, Pacs1, Fgf22, Il17f, Atxn1, 2610035D17Rik, Fads2, AI314180, Sh3bgrl, Rhox9, Cxcl14,
Areg, 1810063I02Rik, Ror2, Ror1, Hsbp1, Smyd1, Gm5190, Dstyk, 3300002I08Rik, 1700045I19RIK, Gm1604a, Heatr6, Vps35l, C230062I16Rik, Scin, Fam114a1, Cep112, Etfbkmt, Efcab10, Cxcl16, Cpeb1, Aff3, Colec11, Ablim2, Tspan14, Snap91,
Apaf1, Polm, Shisa3, Sqstm1, Rasgef1b, Chst8, Prdm11, Cdh2, Mindy2, Otx2os1, Bglap3, Plb1, Hspa5, Acsm3, Zcchc18, Fbxl12, Iqsec1, Plac1, Clic4, Ryk, Omt2b, Amer2, Dicer1, Scara3, Ctss,
A930007I19Rik, Gpat3, Uap1, Prmt2, Get4, Fam135a, Lrrc8b, Dhrs3, 9530082P21Rik, Calm5, Gatad1, Snx25, 2210039B01Rik, Tmem243, Tnnt3, Sap30l, Dusp22, Nsd3, Aspa, Kcnj12, Rin3, RP23-336F11.32, Cep85l, Secisbp2l, Saa2,
Adam9, Map1lc3b, Coxfa4l3, 2900022M12Rik, Mpdz, Exoc2, Chst2, Rasd1, Or1x2, Chit1, D630036G22Rik, Mgll, Garem1, Zic2, Hexa, Wfdc18, Smpd1, Nxn, Or4k15b, Bmp1, Ipo5, Vps37c, Phf21b, Sos1, Mcfd2,
Wnt7b, A630044M17Rik, Klk7, Elf5, A830039N20Rik, Rdh10, 4831410D14, Smim14, Fsd2, Nkx2-4, Ptprt, Snrk, Tmem171, 2010110K18Rik, Sod2, Cpd, Tpcn1, Foxd1, Nlrp4e, Csrp1, Cst9, Dapk2, Cfap68, Adgrg1, Ppp3cc,
Fam107b, Tmem252, Tbpl1, Ets2, Lratd2, 1700086O06Rik, Dmxl2, Wfdc17, Mcu, Dapl1, Stk24, Kdm6b, Tusc3, Bhlhe41, Cdc50a, Epx, Gata6, Slc25a23, Gckr, Map4k5, Sema3e, Ptpn1, Gucy1a1, Papss1, Anxa3, 4930483J18Rik,
Aox1, Dctn2, Pfkfb4, Cd55, Gm4779, Mpzl1, Pou4f3, Lix1l, Crb2, Tmem218, Tspan12, Hoxd8, Tcaf1, Papolg, Ptpn13, Gjb5, Cldn10, Mesd, Nmt2, Dock8, Nbea, Nr3c2, Ttc39a, Lrrc8d, Panct2,
Slc32a1, Fat4, D530037H12Rik, Hs3st3b1, Asb8, Baiap3, Mnmip1, Myo7b, BC019943, Rassf8, Wfdc10, Gpr15lg, Tbx20, Clec4a3, Sin3b, 2900005J15Rik, Fam110c, Cnpy4, Sh3pxd2a, Pbx2, Pou6f2, Gpsm2, Syt1, Acsbg1, Acyp2,
Htra4, E330013P08Rik, Tmbim1, Ap3b1, Cadps, Cdkn1b, Nicol1, Oma1, 4930522L14Rik, Cables1, Cystm1, Tmtc4, C1qtnf4, Neat1, Rnf152, Dennd5a, Prkar1b, Pcdh19, Gm13032, Sowahb, Rnf182, Aldh1a7, Rtl8a, Kank1, Ago4,
Ccdc179, Nod1, Cnbd2, H2-Q5, Zmynd8, Vwa5b2, Pglyrp2, Tox3, Gprasp3, Hook3, Zdhhc19, Chst11, 5033430I15Rik, Cnst, Erich3, Slc2a3, Ralgds, Cpeb2, Nuak2, Elavl1, Zw10, Kif28, Tsen34, Hivep3, Lman1l,
Prrg3, Nova2, Dnah17, A730045E13Rik, Pxdc1, Arhgef16, Appl1, C430045I18Rik, 4932431L22Rik, Kcnd2, Slc33a1, Kctd7, Top2b, Radil, Gnpda1, Acp3, Ugp2, Gm6685, Vezf1, Slc50a1, St3gal1, Cutal, Ift80, Pcyox1, Dusp14,
Pdzrn3, Vat1l, Slc22a4, Gprc5c, Rasl10a, Hoxa6, Hoxa13, 6720467L15RIK, Tlcd5, Nat2, Vstm2b, Cd47, Ankrd42, Slc27a3, Prkab1, Dscc1, Pter, Tmsb10, Rtn4rl1, Mtarc1, Rep15, Gtf2a1, Tmem231, 4931430N09Rik, C79119,
Ptpn12, Grik3, Hsdl1, BC016579, Greb1, Tspan8, Fgfr2, Fam89a, Prickle3, Blnk, Rffl, Adra2a, Ldlrap1, Foxb2, Erc1, Hpx, Gss, 5430401F13Rik, Slc51a, Kcna1, Smtn, Ulk2, BC027072, Nfxl1, Nipbl,
Zfp781a, C130089K02Rik, Med12, Stx17, Trpt1, Tmem213, Adh1, Rnf39, Slc36a2, Isl1, Ppl, Reep5, Tnfaip1, Prkg2, Nr2e3, Prickle1, Acsl3, Sphk1, Ppp1cc, Preb, Elovl7, Spock3, St3gal6, Asap1, 4933431E20Rik,
Clec10a, Rundc3b, Nsg1, Tcp10a, Mex3b, Nap1l5, Prl8a2, Lats1, Wdr6, Dmrta1, Chka, Sptlc2, Cobll1, Cda, Cracd, Spata31d1e, Sgcz, Kif5c, Hat1, Paqr6, B4galt5, Ano5, Tesc, Epb41l3, AI317395,
Ubash3b, Plin2, Fgfr1, Tacstd2, Lpin2, Fabp5, Cntn1, A130086G11Rik, Abhd3, 2900009J20Rik, Ppp1r3b, Scrn1, Fat3, Gosr1, Hbegf, Cfap119, Cdhr4, Kdm5c, Cryba4, Zbtb10, Katnal2, Mfsd6, Nudt16l2, Tnnc1, A830018L16Rik,
Rnf19a, Parp4, Tfap2b, Padi1, Thap4, Actl11, Aatk, Sgce, Entpd5, Ms4a5, 1700048O20Rik, Sct, Tex19.1, Krt18, C78662, Hsbp1l1, Rnf186, Krt19, Hmga2, Zswim8, Pdpn, Crat, Lama4, Stra8, Pan3,
Man1c1, Gng12, Pramel13, Npepl1, Cd8b1, Igf2bp3, Ddx50, Slc25a10, Ropn1, Ctla2a, Spsb2, Fkbp3, Fut4-ps1, Mllt3, Serpinb1a, Klhdc9, Mst1r, Creb3l2, Tril, Syne1, Twsg1, Slain2, Lpgat1, Caskin1, Guca2a,
Gca, Tppp, Nol3, Eif4e1b, Pogk, Csta1, Lama2, Slco2a1, Slc16a9, Dcxr, Gpr162, Mdfic, Pign, D10Bwg1070e, Aars1, D030029J20Rik, Sh2d4a, Acot11, Doc2b, Cep350, E130006N16RIK, Iho1, Cul3, Itm2b, Adamts8,
Slc9d1, Kiss1r, Tgfb3, Map3k5, Cib1, Ncoa6, Ggt7, Magea9, Blvrb, Zcchc12, 1700003E16Rik, Lrp3, Plekha8, Gdf11, Tns4, Pkd2l1, Msl3, Gltp, Crym, Rrad, A030005L19Rik, Blvra, Fgd3, Apobr, Cldn4,
Cd83, Kalrn, Gsk3a, Ly96, BC024137, Grem2, Rab3a, Unc13d, Mtnr1b, Pold4, Syce1l, Sgpl1, Stx4a, Nos1, Pdia5, Galns, Mrs2, LOC676070, H1f0, Nfe2l3, B2m, Rab11fip3, Cldn6, Gpr155, Ermn,
Obsl1, Pimreg, Zc3h7a, Acp1, Gkap1, Fut8, Tcf21, Scx, Lhx9, Slc25a53, Hoxc12, Csf3r, Ecrg4, Slc30a3, Gm6194, Dnpep, Serpine3, Fmr1nb, Aig1, Adam10, H2-K2, Tlx3, Mid2, Cacna2d1, Cited1,
Ntf5, Nog, Wnt9a, Tph1, Slc25a21, Bmi1, Gm6632, Lrrfip1, Ltk, Megf9, Pde6d, Acadl, BC024814, Gak, A630012P03Rik, Hoxa9, Eif2ak4, Adgrg2, Agtr1a, Dsc2, Mapre1, Rtl8c, Satb2, Tcpm1, Hmgn2,
Hmgn3, Astn1, Lrrc42, C130023O10Rik, Fbxl8, Ly6a, B930099G20, Nck2, Srr, Gphn, Hivep1, Ubr4, Nckap1l, Reg1, Hdgfl3, D730045A05Rik, Bmp2, Foxf2, Hmgb3, 1810065E05Rik, Akt2, Padi6, St3gal2, Ggta1, Slc44a1,
Ube2ql1, Stradb, Atn1, 9630013K17Rik, Nefm, Cldn7, Anks6, Cenpf, Slc27a5, Tsc1, Hspb8, Hoxc4, Crygn, Epb41, Baz1a, Jdp2, Hoxd4, 4930458A03Rik, Hebp2, C2cd4a, Pde11a, Zfp618, Chad, Mtpn, Ikbip,
Naglu, Ncbp1, Spp1, Sgpp1, Rgs5, Slc12a6, Fam163a, Ppp3ca, Nsmf, B4galt1, Kctd16, Apeh, Hcfc2, Mgat4c, Tet3, Cd63, Tifa, Jcad, Oog4, H2-D4, Ttyh2, Jak1, Nupr1, Sfxn5, Acot12, Cstb,
Wls, Hilpda, Ston1, Ddit3, Mbd6, Casp6, 2210408F21Rik, Or1j13, Reg3b, Col5a3, 2310069B03Rik, P4htm, 4921511I17Rik, Cdc25c, Cd46, Amigo1, Pacsin2, Plekhg4, 2510009E07Rik, Syvn1, Gjb2, Abcg4, Mdga1, Slc6a1, Ppp2r2b,
Avl9, Krt20, BC031353, Zfp944, Pxdn, Gpc6, Tunar, Rassf1, C230075M21RIK, Carmil1, Fst, Sycn, Tex16, Inpp5j, Ndst2, Slc38a3, Pdcd6ip, Arl4c, Emp2, Ssbp2, Cdc42ep2, Tnfaip8l1, Clcn5, Ppp1r3d, Klhl2,
Elac1, Nav3, Pbxip1, Rnf215, Gstm3, Arhgap25, D1Ertd75e, 1700030E10Rik, Micu1, Ifitm1, Siah2, Arpc5, Akap9, Mfsd2b, B830008J18RIK, Diaph3, Sacm1l, Fahd2a, Smyd3, Pde9a, Ccdc71l, Erbb2, Ptf1a, Hycc1, AU015228,
Zfp687, Plau, Anapc2, Traf3, Atp6v1g1, Cdx1, Znrf4, Saal1, Txndc2, E230012P03, Nim1k, Lhpp, Galnt16, Chsy3, Tmem128, Dsg2, Mgarp, Nol4l, Lhfpl1, Camk2d, Rgs8, Fras1, Slc45a3, AU040320, Tpd52,
Tirap, Mapkapk2, Ppp1r3g, Add2, Bace2, Ifnk, Glis3, Slk, Lrmda, Tat, Retreg1, Cimip2b, Cln6, Stac3, Tfeb, Fkbp14, Batf3, Hmgcl, 4833418N02Rik, Tnfaip3, Crim1, Vdr, A730011C13Rik, Fbxo16, Or6d12,
Il1rl2, Elovl6, Elovl1, Zfand4, Tnfrsf21, 4930484I04Rik, 2210416O15Rik, Ceacam10, Fam171a1, Ankrd52, Scn1b, Ano10, Abcf3, Cd200r1l, Cdk14, 5330430C04Rik, Tshz1, 9430027B09Rik, Parp3, Itga7, Zfand5, Speer4d, Slc24a3, Fbxo46, Oxct1,
Ppnr, Rnf227, Enpp4, Tgfb2, Naxe, Arhgap6, Rhov, Cdh11, Tsc22d1, C9orf72, Susd6, Suv39h1, Pcp4, Uhmk1, Rbl1, Ppp1r14d, Chdh, Gm16063, Dysf, Slc16a11, Efnb2, Ctsg, Col4a5, Qsox1, Hsd17b2,
Eogt, Or9a2, Fbxw11, Ppfibp1, Pcgf5, Tcp10c, Pgcka1, Mylip, Dok4, Cdkn2d, Grhl1, 9330159N05Rik, Akap5, Esrp2, Vrk2, Bmpr1a, Sobp, Lrrc20, Plcd4, Abcb9, Grid2, Usp29, Aqp11, Maml1, Rbms1,
Baiap2l1, Ovgp1, Slc9a7, Mfge8, Bcl6, Hpgd, Matn2, Igsf5, Clstn2, Card19, Tnfsf13b, Btg1, Brpf3, Parm1, Bag3, Parp8, Bmp8b, Kctd9, Ren2, Furin, Speer4b, GM1867, Wdr45, Rnasel, Flrt1,
9630026C02Rik, Dscam, Pfkfb2, Sox6os, 9530046B11Rik, Hkdc1, Rnf128, Stfa2l1, Speer5-ps1, Emc9, Cfap61, Gpr156, Zfp78, Cd40, Dubr, St8sia1, Kcna6, Prss39, Ly6c2, Spsb4, 1600029I14Rik, Acot5, Mbd2, Sirt2, Myh8,
Klk15, Rxra, Gpcpd1, Ttll7, Mptx1, Rnpep, BC017643, Trib1, Atg10, Oas1e, Tnrc6c, Kifbp, Arid5a, Jak2, Bcl2l10, Snx21, Ppm1l, BC061237

Down-regulated or lower (3317):
0610005C13Rik, 0610039H22Rik, 0710001D07Rik, 1110002L01Rik, 1110059G10Rik, 1500004F05Rik, 1500015L24Rik, 1700001F09Rik, 1700003E24Rik, 1700003G18Rik, 1700007H22Rik, 1700010I14Rik, 1700011B04Rik, 1700013G24Rik, 1700016D02Rik, 1700016D18Rik, 1700016J18Rik, 1700017M07Rik, 1700018B24Rik, 1700019A02Rik, 1700020L24Rik, 1700020N01Rik, 1700024G13Rik, 1700025H01Rik, 1700026J14Rik,
1700028I16Rik, 1700029F12Rik, 1700030A11Rik, 1700030C10Rik, 1700030K09Rik, 1700042O10Rik, 1700047M11Rik, 1700048B10Rik, 1700049E17Rik1, 1700049E22Rik, 1700060C20Rik, 1700063H04Rik, 1700065D16Rik, 1700069L16Rik, 1700071K01Rik, 1700086P04Rik, 1700097N02Rik, 1700108F19Rik, 1700110K17Rik, 1700113A16Rik, 1700121N20Rik, 1700123M08Rik, 1810007D17Rik, 1810014B01Rik, 1810024B03Rik,
1810034E14Rik, 1810044D09Rik, 1810059C17Rik, 1810059H22Rik, 2010013B24Rik, 2010204K13Rik, 2210008F06Rik, 2210406O10Rik, 2210417A02Rik, 2210418O10Rik, 2310010J17Rik, 2310016D03Rik, 2310030A07Rik, 2310040G24Rik, 2310043M15Rik, 2310068J16Rik, 2410002F23Rik, 2410004I01Rik, 2410080I02Rik, 2410124H12Rik, 2410152P15Rik, 2500002B13Rik, 2610008G14Rik, 2610021A01Rik, 2610300M13Rik,
2610307P16Rik, 2610318N02Rik, 2610528J11Rik, 2810001A02Rik, 2810002D19Rik, 2810025M15Rik, 2810474C18Rik, 2900011G08Rik, 2900026A02Rik, 3010003L21Rik, 3110001I22RIK, 3110009E22RIK, 3830408C21Rik, 4632404H12Rik, 4732471J01Rik, 4732490B19Rik, 4833403J16Rik, 4833413E03Rik, 4833414E09Rik, 4833419E13Rik, 4833419G08Rik, 4833422M21Rik, 4833444G19Rik, 4833447P13Rik, 4921516A02Rik,
4930405N21Rik, 4930412M03Rik, 4930421P05Rik, 4930421P07Rik, 4930429B21Rik, 4930429E23Rik, 4930432B10Rik, 4930433N12Rik, 4930447J18Rik, 4930448N21Rik, 4930449E01Rik, 4930453H23Rik, 4930455B14Rik, 4930458D05Rik, 4930465K10Rik, 4930486L24Rik, 4930502C15Rik, 4930503E14Rik, 4930504C09Rik, 4930507D05Rik, 4930509E16Rik, 4930513N10Rik, 4930515G16Rik, 4930515I15, 4930519D14Rik,
4930519F16Rik, 4930533B18Rik, 4930551E15Rik, 4930555A03Rik, 4930556M19Rik, 4930591A17Rik, 4931406H21Rik, 4931419H13Rik, 4931420L22Rik, 4931422A03Rik, 4931429L15Rik, 4931440P22Rik, 4932412D23Rik, 4932439E07Rik, 4933404O12Rik, 4933408N05Rik, 4933414I15Rik, 4933422A05Rik, 4933432G23Rik, 4933433G19Rik, 4933440N22Rik, 5033404E19Rik, 5033426E14Rik, 5330411J11Rik, 5330413P13Rik,
5430421B17, 5430431A17Rik, 5430439M09Rik, Grp, 5530601H04Rik, 5730405O15Rik, 5730419F03Rik, 5730510P18Rik, 5830411K21RIK, 5830454E08Rik, 6030443J06Rik, 6030445D17Rik, 6330405D24Rik, 6330549D23Rik, 6430503K07Rik, 6720475J19Rik, 7630403G23Rik, 8430430B14Rik, 9030201C23Rik, 9030625G05Rik, 9130230N09Rik, 9130401L11Rik, 9230009I02Rik, 9230108I15Rik, 9230114K14Rik,
9330132A10Rik, 9330133O14Rik, 9330159F19Rik, 9330199F22Rik, 9430015G10Rik, 9430038I01Rik, 9430041J12Rik, 9430069I07Rik, 9430078K24Rik, 9430081H08Rik, 9430085M18Rik, 9530020O07Rik, 9630029G12Rik, 9930012K11Rik, A030007N12Rik, A130004G07RIK, A130010J15Rik, A130034M23RIK, A1bg, A230045G11Rik, A230055J12RIK, A230072E10Rik, A230083N12Rik, A330017A19Rik, A330049N07Rik,
A330058E17Rik, A430018G15Rik, A530040E14Rik, A630001G21Rik, A630014C17Rik, A630034I12Rik, A630072L19Rik, A630091E08Rik, A730041O05Rik, A730049H05Rik, A730061H03Rik, A730063M14Rik, A730098A19Rik, A830035A12Rik, A830049F12Rik, A930007A09Rik, A930012O16Rik, A930017M01Rik, A930018O16Rik, A930024E05Rik, AA388235, AA408296, AA414992, AA987161, Aadac,
Aadacl2, Aard, Aars2, Aasdhppt, Aass, Aatf, AB010352, AB041806, Abcb1a, Abcb5, Abcc12, Dcc, Abcg1, Abhd14a, Abi3, Abl2, Abo, Abtb3, Acacb, Acadm, Acap1, Accsl, Ackr4, Ackr5, Acot10,
Acot9, Acox2, Acoxl, Acp6, Acsbg2, Acsl5, Acss1, Actg-ps1, Actl7b, Actn3, Actr6, Acy1, Ada, Adam23, Adam25, Adap1, Adat1, Adck1, Adcy2, Adcyap1r1, Adgrb1, Adgrb2, Adgrb3, Adgrd1, Adgrl1,
Adh4, Adh7, Adissp, Adora1, Adora2b, Adprh, Adrb1, Adrb3, AF067061, AF067063, AF366264, Afg1l, Afg3l2, Afp, Ago1, Agrn, Agtpbp1, Ahdc1, Ahr, Ahsg, Ahsp, AI427809, AI428936, AI467606, AI506816,
AI661453, AI854517, AI854703, Aim2, Aire, Ak7, Akap14, Akap19, Akap3, Akr1b1, Aldh2, Aldh7a1, Aldoart2, Alg11, Alg3, Alk, Alkal1, Alkbh1, Alkbh8, Alox12b, Alox12e, Alox15, Alox5ap, Alpk3, Alppl2,
Alyreffm14, Amer1, Ampd3, Amz1, Angpt2, Angptl4, Angptl6, Ankmy2, Ankrd13b, Ankrd24, Ankrd27, Ankrd28, Ankrd34a, Ankrd49, Ankrd6, Ankrd63, Ankrd68, Anks1b, Ankzf1, Ano1, Ano8, Ano9, Anp32b, Anpep, Anxa10,
Anxa6, Aoah, Aopep, Ap1s2, Ap3b2, Apex1, Aplp1, Apobec1, Apobec2, Apobec3, Apod, Apof, Apol10b, Apol6, Apol7b, Apol7e, Apol8, Apom, Aqp12, Aqr, Arap3, Por, Arg2, Arhgap27os2, Arhgap32,
Arhgap33os, Arhgap8, Arhgap9, Arhgef10l, Arhgef15, Arhgef19, Arhgef25, Arhgef26, Arhgef28, Arhgef38, Arhgef9, Ark2c, Arl4a, Arl4aos, Arl4d, Arl6, Arl6ip5, Armc6, Armcx1, Armcx4, Armcx6, Armh4, Arrdc2, Art3, Dok1, Arxes1,
Arxes2, Asap3, Asb10, Asb17os, Asb4, Asic1, Asns, Asphd1, Asxl2, Asz1, Atcay, Atg9b, Atic, Atl1, Atoh7, Atox1, Atp10a, Atp10d, Atp13a4, Atp1a3, Atp1a4, Atp1b2, Atp23, Atp4a, Atp6v0a4,
Atxn3, Atxn7l2, Atxn7l3, AU015791, AU018091, AU018797, AU020206, AU021092, AU022855, Aunip, AW011956, AW209491, Awat2, AY036118, AY074887, AY358078, B130006D01Rik, B230208H11Rik, B230217C12Rik, B230317F23Rik, B3galnt2, B3galt4, B3galt6, B3gnt3, B3gnt7,
B430119L08Rik, B4galnt1, B4galnt3, B830012L14Rik, B930036G03Rik, B930042K01Rik, Babam2, Bag4, Bag6, Bahcc1, Bambi-ps1, Basp1, Bbof1, Bbs10, Bbs12, Bbs2, BC002059, BC003965, BC005512, BC005624, BC006965, BC016201, BC017612, BC018101, BC021614,
BC023969, BC024479, BC025920, BC027231, BC027344, BC028528, BC031441, BC032203, BC033916, BC035947, BC037156, BC040756, BC048355, BC048403, BC048609, BC049349, BC049987, BC050777, BC055111, BC058420, BC063263, BC065403, BC066135, BC085271, Bcam,
Bcan, Bcap29, Bcar3, Bckdha, Bckdhb, Bcl11a, Bcl3, Bcl6b, Bdh1, Bdh2, Bend5, Best2, Bex6, Bid, Bloc1s6os, Bmerb1, Bmf, Bmp4, Bnc2, Bnip5, Bnipl, Bola2, Bop1, Bpifa1, Bpifb4,
Bst1, Bst2, Btbd17, Btbd19, Btf3-ps5, Btla, Btnl9, Bud13, Bzw2, C030006K11Rik, C030014I23Rik, C030034I22Rik, C130036L24Rik, C130063K03Rik, C1qtnf9, C230037L09, C230040D14, C230053D17Rik, C230088H06Rik, C2cd3, C2cd4c, C330004M20Rik, C330004N01Rik, C330004P14Rik, C330020E22Rik,
C330024D21Rik, C330026N13Rik, C430039J16Rik, C430042M11Rik, C4b, C630004L07Rik, C78283, C78900, C79122, C79407, C80913, C86695, C8a, Ca13, Ca14, Ca2, Ca3, Ca4, Ca5b, Ca9, Cabp4, Cabs1, Hpca, Cacna1g, Cacnb1,
Cacng6, Cacybp, Calb2, Calca, Calcr, Calcrl, Calhm6, Calm4, Calml4, Calr3, Camk2a, Camk2n1, Camkv, Cant1, Caprin2, Cpb1, Casp3, Casq1, Casq2, Cass4, Castor1, Catip, Catsperz, Cavin4, Cbfa2t2,
Cbr3, Cbx2, Cby2, Ccdc116, Ccdc125, Ccdc13, Ccdc138, Ccdc14, Ccdc15, Ccdc160, Ccdc166, Ccdc171, Ccdc172, Ccdc191, Ccdc194, Ccdc28b, Ccdc40, Ccdc86, Ccdc87, Ccdc88c, Ccdc9, Ccdc92b, Ccl19, Ccl6, Ccl9,
Ccn4, Ccn5, Ccnb1ip1, Ccnd1, Ccnd2, Ccne1, Ccno, Ccnq, Ccr6, Ccser1, Cct6a, Cd109, Cd19, Cd2, Cd207, Cd209b, Cd209f, Cd24a, Cd276, Cd300e, Cd37, Cd6, Cd68, Cd79b, Cd80,
Cd86, Cdc14b, Cdc37l1, Cdc42ep3, Cdc42se1, Cdca7, Cdca7l, Cdh10, Cdh15, Cdh17, Cdh3, Cdh9, Cdk2ap1, Cdk5r2, Cdk6, Cdkl1, Cdkn1c, Cdr2l, Cdrt4, Cds1, Cds2, Cdv3, Cdyl, Cdyl2, Ceacam1,
Ceacam18, Ceacam19, Ceacam2, Ceacam20, Cebpz, Celf4, Celf5, Celsr3, Cep41, Cep55, Cep57l1, Cep68, Cers6, Cfap144, Cfap161, Cfap263, Cfap298, Cfap43, Cfap45, Cfap46, Cfap52, Cfap54, Cftr, Chac2, Chchd10,
Chchd2l2, Chchd4, Chchd6, Chd5, Chd7, Chd9, Chek2, Cherp, Chga, Chic1, Chlsn, Chpf, Chrd, Chrm3, Chrna5, Chrna9, Chst10, Chtf8, Ciart, Cimap1a, Cimap1b, Cimap3, Cimip5, Cited2, Ckmt1,
Ckmt2, Clca1, CLCA4, Clca4a, Clcn2, Clcnkb, Cldn34b4, Cldn5, Clec2d, Clgn, Clhc1, Clmb, Clnk, Clns1a, Clpp, Clps, Clstn3, Cluh, Clvs2, Cmklr2, Cmss1, Cmtm2b, Cmya5, Cnbp, Cnga3,
Cnnm1, Cnpy1, Cntfr, Cobl, Col13a1, Col2a1, Col4a1, Colgalt1, Comtd1, Cops3, Coxfa4l2, Cpa1, Cpa2, Cphx1, Cplx1, Cpne5, Cpne9, Cps1, Cpsf4l, Cpt1a, Cpz, Crabp1, Crabp2, Cradd, Crct1,
Creb3l1, Creb3l3, Crhbp, Crhr2, Crip2, Crip3, Cripto, Crisp1, Crispld1, Crlf1, Crmp1, Crnde, Crocc2, Crtap, Crxos, Cry2, Cryba1, Cryl1, Csrp2, Cst11, Csta2, Cstdc4, Ctbp2, Gip, Cth,
Cthrc1, Ctps1, Ctrc, Ctrl, Ctse, Ctsm, Ctsw, Ctu1, Ctu2, Ctxn3, Ctxnd2, Cubn, Cxcl10, Cxcl17, Cyb5r1, Cyct, Cylc1, Cylc2, Cyp11a1, Cyp26a1, Cyp27b1, Cyp2b10, Cyp2b19, Cyp2b23, Cyp2c29,
Cyp2c40, Cyp2c54, Cyp2j11, Cyp2j13, Cyp2j6, Cyp2j9, Cyp2s1, Cyp2w1, Cyp3a13, Cyp4a30b, Cyp4f14, Cyp4f39, Cyp4f41-ps, Cyp4x1, Cypt12, CYPT8, Cyria, Cysltr1, Cysltr2, Cysrt1, Cytip, Cytl1, Cyyr1, D030028A08Rik, D10Ertd638e,
D130020L05Rik, D13Ertd42e, D16Ertd472e, D17H6S56E-5, D2Ertd554e, D630023F18Rik, D630039A03Rik, D730003K21Rik, D830035M03Rik, D930048N14Rik, Dab1, Dab2ip, Dancr, Dapk1, Dapp1, Dars2, Daxx, Dbmc1, Dbn1, Dbpht2, Dcaf17, Dcbld1, Dcdc2a, Dcstamp, Dctd,
Dctpp1, Ddc, Ddit4l, Ddr1, Ddx10, Ddx18, Ddx21, Ddx23, Ddx24, Ddx27, Ddx28, Ddx31, Ddx41, Ddx49, Ddx51, Ddx55, Ddx56, Ddx6, Def6, Defa1, Defa17, Defa23, Defa24, Defa29, Defa3,
Defa4, Defa6, Defb13, Defb30, Dennd2c, Det1, Dgke, Dgkz, Dhh, Dhodh, Dhtkd1, Dhx16, Dhx37, Dhx8, Dido1, Dimt1, Diras1, Dis3, Disp3, Dlc1, Dleu7, Dlg4, Dlgap3, Dlk1, Dll1,
Dlx4, Dlx5, Dmac1, Dmac2l, Dmd, Dmkn, Dmrtc1c1, Dmrtc2, Dmtn, Dmxl1, Dnaaf1, Dnaaf3, Dnaaf4, Dnah2os, Dnah8, Dnah9, Dnai1, Dnajb5, Dnajb6, Dnajc11, Dnajc21, Dnmt3b, Dnmt3bos, Dnmt3l, Dntt,
Dnttip2, Doc2g, Dok2, Dop1b, Dpf1, Dph2, Dpp4, Dpp6, Dppa3, Dppa4, Dppa5a, Dpy30, Dpys, Dpysl3, Dpysl4, Dpysl5, Drc10, Drc5, Drd3, Dscaml1, Dse, Dsg1c, Dtd1, Dtd2, Dtna,
Dtwd1, Dtx1, Dtx3, Duox1, Duox2, Dus1l, Dus4l, Dusp6, Dusp9, DUXBL, Dxcp2, Dync2i2, Dzip3, E030011O05Rik, E030013I19Rik, E030030I06Rik, E130006D01Rik, E130116L18Rik, E130202H07Rik, E130314M14Rik, E2f2, E2f4, E330010L02Rik, E430024C06RIK, Ears2

Gene list: CDX2-19796622
Study: PMID:19796622
